Organism: Mus musculus
Source: CellMarker 2.0
Tissue: Bone marrow
Condition: normal

Marker genes (3):
- Ly6c1 (lymphocyte antigen 6 family member C1): review (PMID 31402908)
- Ccr2 (C-C motif chemokine receptor 2): review (PMID 31402908)
- Itgam (integrin alpha M): review (PMID 31402908)

Cell type: Classical monocyte, Bone marrow
Cell Ontology: CL:0000860
Papers: Tuning the Tumor Myeloid Microenvironment to Fight Cancer. Frontiers in immunology 2019 (PMID 31402908)
